regulation of neuron remodeling
Drosophila melanogaster, Gene Ontology annotations

Any process that modulates the frequency, rate or extent of neuron remodeling.

Identifier: GO:1904799
Synonyms: regulation of neuron remodelling; regulation of neuronal remodeling
Parent terms: is a regulation of neuron maturation
Regulates: regulates neuron remodeling
Child terms with annotated genes: negative regulation of neuron remodeling (1); positive regulation of neuron remodeling (17)
Aspect: biological process
Evidence codes: IMP mutant phenotype

Genes annotated directly (4):
- EcR (Ecdysone receptor): involved in, IMP PMID:23197702
- heca (headcase): involved in, IMP PMID:23197702
- Mical (Molecule interacting with CasL): involved in, IMP PMID:23197702
- Sox14 (Sox box protein 14): involved in, IMP PMID:23197702

Further genes annotated to more specific terms (16):
- Arf1 (ADP ribosylation factor 1)
- bsk (basket)
- ctp (cut up)
- Cul1 (Cullin 1)
- Dhc64C (Dynein heavy chain 64C)
- egr (eiger)
- Fas2 (Fasciclin 2)
- grnd (grindelwald)
- InR (Insulin-like receptor)
- orion (orion)
- Pi3K92E (Phosphatidylinositol 3-kinase 92E)
- Roc1a (Regulator of cullins 1a)
- Sec71 (Secretory 71)
- slmb (supernumerary limbs)
- spn-F (spn-F)
- wgn (wengen)
